Compound: PD129065
Species: Homo sapiens
Database: Probes & Drugs

Targets (5):
- PLA2G2A (phospholipase A2 group IIA): biochemical pActivity 5.49
- PTGS1 (prostaglandin-endoperoxide synthase 1): biochemical pActivity 6.01
- PTGS2 (prostaglandin-endoperoxide synthase 2): biochemical pActivity 4.94
- ALOX15 (arachidonate 15-lipoxygenase): biochemical pActivity 5.02
- PARP1 (poly(ADP-ribose) polymerase 1): biochemical pActivity 8.17; cellular pActivity 7.22
